Phenotype: normal cellular tryptophan level
Species: Schizosaccharomyces pombe
Database: PomBase single-locus phenotype annotations
Description: A cell phenotype observed in the vegetative growth phase of the life cycle in which the amount of tryptophan measured in the cell is normal (i.e. indistinguishable from wild type).
Identifier: FYPO:0001643
Synonyms: normal cellular tryptophan level during vegetative growth; normal level of tryptophan in cell
Parent terms: is a normal level of substance in cell during vegetative growth
Child terms with annotated genes: normal vacuolar tryptophan level (2)

Genes whose perturbation gives this phenotype (2):
- vma1 (V-type ATPase V1 domain-containing subunit A): vma1delta (deletion, Substance quantification) PMID:19734666
- atg22 (vacuolar amino acid transmembrane transporter Atg22): atg22delta (deletion, Substance quantification) PMID:21307582
